# hereditary spastic paraplegia 13

Organism: Drosophila melanogaster
Source: Alliance of Genome Resources disease annotations
Evidence codes: IEA electronic annotation

A hereditary spastic paraplegia that is characterized by a pure form of the disease with late onset and has material basis in mutation in the HSPD1 gene on chromosome 2q33.

Associated genes (4):
- Hsp60A (Heat shock protein 60A): implicated via orthology, IEA based on HSPD1 (Hsa), Hspd1 (Mmu)
- Hsp60B (Heat shock protein 60B): implicated via orthology, IEA based on HSPD1 (Hsa), Hspd1 (Mmu)
- Hsp60C (Heat shock protein 60C): implicated via orthology, IEA based on HSPD1 (Hsa), Hspd1 (Mmu)
- Hsp60D (Heat shock protein 60D): implicated via orthology, IEA based on HSPD1 (Hsa), Hspd1 (Mmu)

Identifier: DOID:0110766
Synonyms: autosomal dominant spastic paraplegia 13; SPG13
Parent terms: is a autosomal dominant disease; is a hereditary spastic paraplegia
